agammaglobulinemia
Homo sapiens, Rat Genome Database disease ontology annotations

A B cell deficiency that is caused by a reduction in all types of gamma globulins.

Identifier: DOID:2583
Synonyms: agammaglobulinemias; hypogammaglobulinemia; hypogammaglobulinemias; mu heavy chain deficiency
Parent terms: is a monogenic disease; is a lymphoproliferative syndrome; is a B cell deficiency; is a blood protein disease
Child terms with annotated genes: agammaglobulinemia 4 (1); isolated growth hormone deficiency type III (1); immunodeficiency 100 (1); neurodevelopmental disorder with hypotonia, poor growth, dysmorphic facies, and agammaglobulinemia (1); agammaglobulinemia 5 (1); agammaglobulinemia 2 (1); agammaglobulinemia 1 (2); agammaglobulinemia 3 (1); agammaglobulinemia 6 (1); agammaglobulinemia 7 (1); agammaglobulinemia 9 (1); agammaglobulinemia 10 (1); autosomal recessive osteopetrosis 7 (1); immunodeficiency 59 (1); common variable immunodeficiency (34); X-linked agammaglobulinemia (3); adenosine deaminase deficiency (4); X-Linked Hypogammaglobulinemia (1); Agammaglobulinemia 8 (1)
Evidence codes: EXP inferred from experiment; IAGP association of genotype and phenotype

Genes annotated directly (7):
- BLNK (B cell linker): EXP from CTD | susceptibility, IAGP PMID:10583958
- BTK (Bruton tyrosine kinase): EXP from CTD PMID:15142874; IAGP from ClinVar PMID:11438999 | susceptibility, IAGP PMID:8162018
- CARD11 (caspase recruitment domain family member 11): IAGP from ClinVar PMID:23027925
- CD19 (CD19 molecule): EXP from CTD PMID:16672701
- COA8 (cytochrome c oxidase assembly factor 8): IAGP from ClinVar PMID:25175347
- LRRC8A (leucine rich repeat containing 8 VRAC subunit A): EXP from CTD; IAGP PMID:14660746
- SPI1 (Spi-1 proto-oncogene): IAGP from ClinVar; IAGP from ClinVar PMID:25741868

Genes annotated directly: EXP from CTD (5):
- CD79B (CD79b molecule)
- CD79A (CD79a molecule)
- TCF3 (transcription factor 3)
- IGLL1 (immunoglobulin lambda like polypeptide 1)
- IGHM (immunoglobulin heavy constant mu)

Further genes annotated to more specific terms (44):
- ACVRL1 (activin A receptor like type 1)
- ADA (adenosine deaminase)
- CD40LG (CD40 ligand)
- CD81 (CD81 molecule)
- CR2 (complement C3d receptor 2)
- CRB2 (crumbs cell polarity complex component 2)
- DCLRE1C (DNA cross-link repair 1C)
- FCGR2A (Fc gamma receptor IIa)
- HLA-DQB1 (major histocompatibility complex, class II, DQ beta 1)
- HYOU1 (hypoxia up-regulated 1)
- ICOS (inducible T cell costimulator)
- IKBKG (inhibitor of nuclear factor kappa B kinase regulatory subunit gamma)
- IKZF1 (IKAROS family zinc finger 1)
- IL21 (interleukin 21)
- IL21R (interleukin 21 receptor)
- IRF2BP2 (interferon regulatory factor 2 binding protein 2)
- JAK3 (Janus kinase 3)
- LRBA (LPS responsive beige-like anchor protein)
- MBL2 (mannose binding lectin 2)
- MS4A1 (membrane spanning 4-domains A1)
- MYO9A (myosin IXA)
- NBN (nibrin)
- NFKB1 (nuclear factor kappa B subunit 1)
- NFKB2 (nuclear factor kappa B subunit 2)
- NFKBID (NFKB inhibitor delta)
- OAS1 (2'-5'-oligoadenylate synthetase 1)
- PECAM1 (platelet and endothelial cell adhesion molecule 1)
- PIK3CA (phosphatidylinositol-4,5-bisphosphate 3-kinase catalytic subunit alpha)
- PIK3R1 (phosphoinositide-3-kinase regulatory subunit 1)
- PRKCD (protein kinase C delta)
- RAG2 (recombination activating 2)
- RET (ret proto-oncogene)
- RHOG (ras homolog family member G)
- SASH3 (SAM and SH3 domain containing 3)
- SEC61A1 (SEC61 translocon subunit alpha 1)
- SEL1L (SEL1L adaptor subunit of SYVN1 ubiquitin ligase)
- SH3KBP1 (SH3 domain containing kinase binding protein 1)
- SLC39A7 (solute carrier family 39 member 7)
- TNFRSF11A (TNF receptor superfamily member 11a)
- TNFRSF13B (TNF receptor superfamily member 13B)
- TNFRSF13C (TNF receptor superfamily member 13C)
- TNFSF12 (TNF superfamily member 12)
- TNFSF12-TNFSF13 (TNFSF12-TNFSF13 readthrough)
- TTC7A (tetratricopeptide repeat domain 7A)
